regulation of muscle system process
Homo sapiens, Harmonizome dataset GO Biological Process Annotations 2023

Any process that modulates the frequency, rate or extent of a muscle system process, a multicellular organismal process carried out by any of the organs or tissues in a muscle system. (Gene Ontology, GO_0090257)

Link: http://amigo.geneontology.org/amigo/term/GO_0090257
Set type: biological process
Association: gene-biological process associations from curated gene annotations
Measurement: association by literature curation

Genes (12):
ANXA6, ATP1A2, DMD, KCNA1, MYL5, MYL9, PPP1R12B, SLN, SRI, TNNC1, TNNC2, TPM1
